# oxidative phosphorylation

Organism: Canis lupus familiaris
Source: Gene Ontology annotations
Aspect: biological process
Evidence codes: IBA biological aspect of ancestor; IEA electronic annotation

The phosphorylation of ADP to ATP that accompanies the oxidation of a metabolite through the operation of the respiratory chain. Oxidation of compounds establishes a proton gradient across the membrane, providing the energy for ATP synthesis.

Genes annotated directly (2):
- LOC119863903 (cytochrome c oxidase subunit 7A2, mitochondrial): involved in, IBA
- COX7A1 (cytochrome c oxidase subunit 7A1): involved in, IBA; IEA

Genes annotated directly: involved in, IEA (32):
A0A8I3MTJ4 A0A8I3NMT8 A0A8I3NWB8 A0A8I3P4I3 A0A8I3P4W9 A0A8I3PI57 A0A8I3PRV7 A0A8I3Q2Z9 A0A8I3Q4K5 C2orf69 COX4I1 COX4I2 COX5A COX6A1 COX6A2 COX7A2 COX7B2 COX8A COX8B F1PKU9 LOC100683076 LOC100684842 LOC100684983 LOC102151754 LOC102153059
LOC102155410 LOC106558390 LOC119866674 LOC119868178 LOC119876114 LOC477508 MT-CO1

Further genes annotated to more specific terms (75):
A0A8I3MB71, A0A8I3MKT0, A0A8I3MLJ4, A0A8I3N0R2, A0A8I3N418, A0A8I3NPM4, A0A8I3NVJ4, A0A8I3NYX1, A0A8I3P0U7, A0A8I3PDM7, A0A8I3PEL8, A0A8I3PM93, A0A8I3PSZ0, A0A8I3PUD1, A0A8I3PXG0, A0A8I3PXU1, A0A8I3Q7X5, A0A8I3RTM4, ATP5F1B, ATP5F1D, ATP5F1E, ATP5ME, ATP5MG, ATP5PO, ATP8,
COA6, COX2, COX5B, COX7A2L, CYCS, CYTB, LOC100683222, LOC100855425, LOC102151856, LOC102154486, LOC119866701, LOC608048, MIMS2, MT-CO3, ND1, ND2, ND3, ND4, ND4L, ND5, ND6, NDUFA10, NDUFA11, NDUFA12, NDUFA7,
NDUFA8, NDUFAF1, NDUFB2, NDUFB3, NDUFB6, NDUFB8, NDUFB9, NDUFC2, NDUFS1, NDUFS2, NDUFS6, NDUFS7, NDUFS8, NDUFV1, NDUFV2, SDHA, SDHAF2, SDHC, SDHD, STOML2, UQCC3, UQCR11, UQCRFS1, UQCRH, UQCRQ

Identifier: GO:0006119
Synonyms: respiratory-chain phosphorylation
Parent terms: is a aerobic respiration
Child terms with annotated genes: aerobic electron transport chain (79); ATP synthesis coupled electron transport (83); proton motive force-driven mitochondrial ATP synthesis (22)
